Organism: Nakaseomyces glabratus CBS 138
Source: Gene Ontology annotations
Aspect: molecular function
Evidence codes: ISM sequence model; ISO sequence orthology

Genes annotated directly (4):
- tC(GCA)1 (tRNA-Cys): enables, ISM PMID:9023104
- tC(GCA)2 (tRNA-Cys): enables, ISM PMID:9023104
- tC(GCA)3 (tRNA-Cys): enables, ISM PMID:9023104
- tC(GCA)4mt: enables, ISM PMID:9023104; ISO PMID:12527359

GO term: UGC codon-amino acid adaptor activity
A triplet codon-amino acid adaptor activity that recognizes a UGC codon.
Identifier: GO:0033414
Synonyms: TGC codon-amino acid adaptor activity
Parent terms: is a triplet codon-amino acid adaptor activity
